dihydrolipoyllysine-residue acetyltransferase activity
Xenopus laevis, Gene Ontology annotations

Catalysis of the reaction: N(6)-[(R)-dihydrolipoyl]-L-lysyl-[protein] + acetyl-CoA = N(6)-[(R)-S(8)-acetyldihydrolipoyl]-L-lysyl-[protein] + CoA.

Identifier: GO:0004742
Synonyms: dihydrolipoamide S-acetyltransferase activity
Parent terms: is a S-acetyltransferase activity; is a catalytic activity, acting on a protein
Aspect: molecular function
Evidence codes: IEA electronic annotation

Genes annotated directly (3):
- dlat.L (dihydrolipoamide S-acetyltransferase L homeolog): enables, IEA
- pdhx.L (pyruvate dehydrogenase complex component X L homeolog): enables, IEA
- pdhx.S (pyruvate dehydrogenase complex component X S homeolog): enables, IEA
